Set: GPCR, family 2, secretin-like, conserved site
Species: Homo sapiens
Database: Harmonizome dataset InterPro Predicted Protein Domain Annotations
Link: https://www.ebi.ac.uk/interpro/entry/IPR017983
Set type: protein domain
Association: protein-protein domain associations by sequence similarity to domain signatures
Measurement: association by computational motif search

Genes (32):
ADGRB3, GCGR, SCTR, CALCR, ADGRA2, ADGRG6, ADGRE2, ADGRE3, PTH2R, ADGRL2, ADGRG2, CELSR3, ADGRL1, ADGRE5, ADGRE1, CALCRL, ADGRD1, VIPR2, GIPR, ADGRL3, CRHR2, GHRHR, ADGRF3, ADGRG4, VIPR1,
GLP1R, GLP2R, PTH1R, ADGRF5, ADGRL4, ADCYAP1R1, ADGRA1
